Compounds and their targets, DGIdb
Organism: Homo sapiens

AMMONIA SOLUTION, STRONG: THRB (DTC)
4-METHOXYCINNAMIC ACID: THRB (DTC)
1,4,5,8-TETRAAMINO-ANTHRAQUINONE: THRB (DTC); NFE2L2 (DTC)
ZYT-1: THRB (TTD)
AXITIROME: THRB (TTD)
3196: THRB (TdgClinicalTrial)
RESMETIROM: THRB (agonist; ChEMBL, GuideToPharmacology, TTD, TdgClinicalTrial); THRA (agonist; GuideToPharmacology)
EPROTIROME: THRB (agonist; ChEMBL, TdgClinicalTrial)
MB07811: THRB (agonist; ChEMBL, TdgClinicalTrial)
COMPOUND 16G [PMID: 35507418]: THRB (agonist; GuideToPharmacology)
NH-3: THRB (inhibitor; GuideToPharmacology); THRA (inhibitor; GuideToPharmacology)
HUMAN THYMOSIN-FRACTION 5: THY1 (NCI); IL2RA (NCI)
ANTI-TIGIT MONOCLONAL ANTIBODY ASP8374: TIGIT (TTD)
VIBOSTOLIMAB: TIGIT (inhibitor; ChEMBL)
ETIGILIMAB: TIGIT (inhibitor; ChEMBL)
IBI-939: TIGIT (inhibitor; ChEMBL)
DOMVANALIMAB: TIGIT (inhibitor; ChEMBL)
ASP-8374: TIGIT (inhibitor; ChEMBL)
OCIPERLIMAB: TIGIT (inhibitor; ChEMBL)
TIRAGOLUMAB: TIGIT (inhibitor; ChEMBL); CD274 (JAX-CKB)
VALNIVUDINE HYDROCHLORIDE: TK1 (TTD)
Ad-OC-hsvTK/valacyclovir: TK1 (TTD)
Radiosensitizer gene therapy: TK1 (TTD)
TK-DLI: TK1 (TTD)
PENCICLOVIR: TK1 (TTD)
ARGININE BUTYRATE: TK1 (TTD)
Thymidine kinase-expressing adenovirus and ganciclovir suicide gene therapy: TK1 (TTD)
RILAPLADIB: TK1 (TTD); PLA2G7 (inhibitor; ChEMBL, GuideToPharmacology, TTD); PLA2G1B (TTD)
GO6983: TLK2 (CIViC)
RESVERATROL HEXANOIC ACID: TLR2 (DTC)
2-PALMITAMIDOHEXADECANOIC ACID: TLR2 (DTC)
Lipoteichoic acid: TLR2 (TTD)
MCS-18: TLR2 (TTD)
DEFOSLIMOD: TLR2 (TTD); TLR4 (TTD)
MALP-2S: TLR2 (TTD); TLR6 (TTD)
DIAPEP 277: TLR2 (TdgClinicalTrial)
PEPTIDOGLYCAN: TLR2 (agonist; GuideToPharmacology)
DIPROVOCIM-1: TLR2 (agonist; GuideToPharmacology)
COMPOUND 13 [PMID: 23098072]: TLR2 (agonist; GuideToPharmacology)
TOMARALIMAB: TLR2 (antibody, inhibitor; ChEMBL, GuideToPharmacology, TTD)
